Organism: Mus musculus
Source: miEAA, miRTarBase mature

microRNAs (3):
mmu-miR-362-3p mmu-miR-26a-5p mmu-miR-329-3p

microRNA set: Atp6ap1
